RBFOX2
Homo sapiens, Enrichr library BioPlex 2017

Set type: proteins that physically interact with the named protein or belong to its complex
Resource: http://bioplex.hms.harvard.edu/

Genes (30):
- ANKRD40 (ankyrin repeat domain 40)
- ATXN2 (ataxin 2)
- BCS1L (BCS1 ubiquinol-cytochrome c reductase complex chaperone)
- CLNS1A (chloride nucleotide-sensitive channel 1A)
- COPRS (coordinator of PRMT5 and differentiation stimulator)
- DAZAP2 (DAZ associated protein 2)
- DPH2 (diphthamide biosynthesis 2)
- EIF4G3 (eukaryotic translation initiation factor 4 gamma 3)
- FBXO7 (F-box protein 7)
- FNDC3B (fibronectin type III domain containing 3B)
- GPATCH8 (G-patch domain containing 8)
- HELZ (helicase with zinc finger)
- JMJD4 (jumonji domain containing 4)
- MBNL1 (muscleblind like splicing regulator 1)
- MSI2 (musashi RNA binding protein 2)
- PARL (presenilin associated rhomboid like)
- PLEKHB1 (pleckstrin homology domain containing B1)
- PRMT5 (protein arginine methyltransferase 5)
- PUM1 (pumilio RNA binding family member 1)
- PUM2 (pumilio RNA binding family member 2)
- QKI (QKI, KH domain containing RNA binding)
- RBM38 (RNA binding motif protein 38)
- RBMS1 (RNA binding motif single stranded interacting protein 1)
- RBMS2 (RNA binding motif single stranded interacting protein 2)
- RBPMS (RNA binding protein, mRNA processing factor)
- RBPMS2 (RNA binding protein, mRNA processing factor 2)
- RIOK1 (RIO kinase 1)
- TIMCC (TIM double twin CX3C motif chaperone)
- TIMM29 (translocase of inner mitochondrial membrane 29)
- TRMT61A (tRNA methyltransferase 61A)
